Gene set: MP:0004182 abnormal spermiation
Species: Mus musculus
Database: Enrichr library MGI Mammalian Phenotype 2017
Set type: genes associated with a phenotype

Genes (15):
- Ccdc42 (coiled-coil domain containing 42)
- Nphp1 (nephronophthisis 1 (juvenile) homolog (human))
- Amph (amphiphysin)
- Chd5 (chromodomain helicase DNA binding protein 5)
- Pafah1b1 (platelet-activating factor acetylhydrolase, isoform 1b, subunit 1)
- Cstf2t (cleavage stimulation factor, 3' pre-RNA subunit 2, tau)
- Baz1a (bromodomain adjacent to zinc finger domain 1A)
- Sox8 (SRY (sex determining region Y)-box 8)
- Rbp4 (retinol binding protein 4, plasma)
- Ahr (aryl-hydrocarbon receptor)
- Tnf (tumor necrosis factor)
- Etv5 (ets variant 5)
- Ehd1 (EH-domain containing 1)
- Ehd4 (EH-domain containing 4)
- Hspa4l (heat shock protein 4 like)
